GO term: L-methionine (S)-S-oxide reductase activity
Species: Gallus gallus
Database: Gene Ontology annotations
Description: Catalysis of the reaction: [thioredoxin]-disulfide + L-methionine + H2O = L-methionine (S)-S-oxide + [thioredoxin]-dithiol.
Identifier: GO:0033744
Synonyms: methionine-S-oxide reductase activity
Parent terms: is a oxidoreductase activity, acting on a sulfur group of donors, disulfide as acceptor
Aspect: molecular function
Evidence codes: IBA biological aspect of ancestor

Genes annotated directly (1):
- LOC101749201 (peptide methionine sulfoxide reductase MsrA-like): enables, IBA
